Organism: Mus musculus
Source: Enrichr library MGI Mammalian Phenotype 2017
Set type: genes associated with a phenotype

Genes (29):
- Cers3 (ceramide synthase 3)
- Chuk (conserved helix-loop-helix ubiquitous kinase)
- Coa5 (cytochrome C oxidase assembly factor 5)
- Cox4i1 (cytochrome c oxidase subunit 4I1)
- Dpf2 (double PHD fingers 2)
- Elovl1 (ELOVL fatty acid elongase 1)
- Elovl4 (ELOVL fatty acid elongase 4)
- Fgf15 (fibroblast growth factor 15)
- Flg (filaggrin)
- Hbb (hemoglobin beta chain complex)
- Hr (Hr, lysine demethylase and nuclear receptor corepressor)
- Krt9 (keratin 9)
- Lamb3 (laminin, beta 3)
- Map3k11 (mitogen-activated protein kinase kinase kinase 11)
- Mmachc (methylmalonic aciduria cblC type, with homocystinuria)
- Ndufs4 (NADH:ubiquinone oxidoreductase core subunit S4)
- Pdpn (podoplanin)
- Psph (phosphoserine phosphatase)
- Ptges3 (prostaglandin E synthase 3)
- Ripk4 (receptor-interacting serine-threonine kinase 4)
- Sgpp1 (sphingosine-1-phosphate phosphatase 1)
- Slc27a4 (solute carrier family 27 (fatty acid transporter), member 4)
- Snap29 (synaptosomal-associated protein 29)
- Spop (speckle-type BTB/POZ protein)
- St14 (suppression of tumorigenicity 14 (colon carcinoma))
- Sufu (SUFU negative regulator of hedgehog signaling)
- Svep1 (sushi, von Willebrand factor type A, EGF and pentraxin domain containing 1)
- Tmem100 (transmembrane protein 100)
- Wnt7a (WNT family member 7A)

Set: MP:0009931 abnormal skin appearance
